Organism: Homo sapiens
Source: Enrichr library PFOCR Pathways 2023
Set type: genes read from a pathway figure of a published paper
Resource: https://pfocr.wikipathways.org/

Genes (9):
- IL10 (interleukin 10)
- CD86 (CD86 molecule)
- CBLB (Cbl proto-oncogene B)
- CD80 (CD80 molecule)
- CD28 (CD28 molecule)
- GSK3B (glycogen synthase kinase 3 beta)
- FOXP3 (forkhead box P3)
- IL2 (interleukin 2)
- TBX21 (T-box transcription factor 21)

Gene set: PMC7396595 F2
Study: PMC7396595
